microRNA set: chronic inflammatory response (GO:0002544)
Species: Mus musculus
Database: miEAA, GO Annotations indirect mature

microRNAs (9):
mmu-miR-181a-5p mmu-miR-19b-3p mmu-miR-1a-3p mmu-miR-206-3p mmu-miR-222-3p mmu-miR-324-3p mmu-miR-376b-3p mmu-miR-425-5p mmu-miR-7b-5p
